Organism: Homo sapiens
Source: Enrichr library PanglaoDB Augmented 2021
Set type: marker genes of a cell type
Resource: https://panglaodb.se/

Genes (185):
SHE, EHD3, THBD, GXYLT2, PARVA, MEDAG, COL4A4, ITPRID2, DCN, PER3, NR1D1, NTN4, LMOD1, ITGA5, ANGPTL2, STXBP6, LAMB2, NOS3, C1QTNF5, BGN, SRPX2, PROCR, FIBIN, FKBP7, MMRN2,
UACA, DOCK1, LMCD1, PKN3, MXRA5, TIMP3, DHH, ROBO4, RAMP2, AFAP1L1, APH1B, WWTR1, SOX17, POSTN, TMTC1, ITGBL1, TRIM47, CYTL1, AMOTL2, FMOD, ISLR, ITGB5, COL4A2, PTGIS, AMIGO2,
BMP6, ITGB4, BMP4, OLFML3, FNDC1, TMEM184B, CRACR2B, EHD2, EPAS1, PTPRJ, COL3A1, CDH5, PALLD, ADGRF5, PPIC, FZD4, DENND5B, SH3D19, CPQ, LAMA4, COL14A1, MYL9, KAZALD1, BACE2, NTN1,
GSTT1, GIMAP4, ACE, FN1, EFEMP1, TAMALIN, C1R, HYAL2, TEK, PDE3A, COL5A2, AQP1, KDR, SYNPO, SMOC1, ADH7, MMP2, S100A16, NXN, LOX, PLSCR4, BMX, HSPB8, ADGRL4, MRGPRF,
HSPG2, COL5A1, PXDC1, COL1A1, PI16, ATP2A3, NPR1, COL12A1, SULT1A1, SOD3, TMEM47, ACKR3, CHST12, FGD5, LTBP2, DPT, CXCL12, COL16A1, SOX18, LUM, CYP1B1, HFE, EDNRA, EMILIN1, NKX2-3,
C1S, MALL, WBP1L, PDIA5, SLCO2A1, NNMT, COL6A1, MARVELD1, SQOR, IGFBP5, SMAD6, EPHX2, TNS2, SRPX, COL4A3, TM4SF1, CALCRL, SCARA3, ATL2, FOXC2, GNG12, TMTC2, C1QTNF1, PCOLCE2, COL1A2,
CAV1, FAS, SULF1, PTPN21, FBN1, SVEP1, COX7A1, CLEC14A, ADH1A, KLK8, HSPB6, MICAL2, P3H3, PMP22, HTRA1, ARL4D, FKBP9, ITGA9, ARHGEF15, COL4A1, ENPP4, CMKLR1, IGFBP7, STAB1, GJA5,
HEY2, FSTL1, FAM114A1, CLEC1A, CALD1, PLPP3, GASK1B, EFNB2, KLK10, MFAP4

Set: Endothelial Cells (Aorta)
